Relations of Homo sapiens C14orf178 in MSigDB transcription factor motif sets, through Pathway Commons

C14orf178 has its expression controlled by NRF1; RFX1.